dacryocystitis
Homo sapiens, Harmonizome dataset DISEASES Text-mining Gene-Disease Association Evidence Scores

Set type: disease
Association: gene-disease associations from automated text-mining of biomedical literature
Measurement: association by text-mining

Genes (22):
DCXR, DEFA6, TRIP12, DEFA5, EXT1, DCT, MUC7, MAEA, B4GALNT2, AZU1, DEFB4A, DEFB1, TFF3, MLLT1, BPI, MUC4, MMUT, CLDN1, CLDN7, CD79A, CAMP, FLNA
